NKX2-2
Homo sapiens, Harmonizome dataset JASPAR Predicted Human Transcription Factor Targets 2025

NK2 homeobox 2. The protein encoded by this gene contains a homeobox domain and may be involved in the morphogenesis of the central nervous system. This gene is found on chromosome 20 near NKX2-4, and these two genes appear to be duplicated on chromosome 14 in the form of TITF1 and NKX2-8. The encoded protein is likely to be a nuclear transcription factor. [provided by RefSeq, Jul 2008] (NCBI Entrez Gene Database, 4821)

Link: https://ncbi.nlm.nih.gov/gene/4821
Set type: transcription factor
Association: target gene-transcription factor associations predicted using known transcription factor binding site motifs
Measurement: association by computational motif search

Genes (2500):
GYG2 MC5R OPN4 H4C15 KRTAP10-11 DLGAP3 PLXNA4 H3C7 GUCA1ANB-GUCA1A MPZ PTPRN2 SCGB1C2 KRTAP10-10 CDH15 UBE2QL1 LAMA4 SLC39A13-AS1 CENPS-CORT ATAT1 SFTPA2 HSF4 PLEKHO2 CXXC1 TVP23C-CDRT4 FKRP
COLEC11 H2AL3 CYP3A7-CYP3A51P NUDT16 LGI2 PPY TNIP2 ALKBH8 ADAMTS13 MUC5AC TRMU AADAC IL9R VPS37B ZBED1 DHRSX GOLT1A FHIP1B LYPD2 CAMSAP3 ARHGAP39 GNG8 SPNS1 GTPBP6 TTC21A
HNF1A KRTAP10-12 VAMP7 GLI4 PROC CFAP97D2 MPG KRTAP5-11 C3 DEFB119 MOK CTDSPL GJD3 H2BC4 SPINT4 RBSN BRIP1 CSDC2 BAG1 CT45A10 DNAJC5 RIMBP2 CHCHD6 SH2D3C CALM2
TNFRSF13B CT45A8 DHDDS ALPP CPNE1 HINT1 GTF2IRD2B SLC48A1 ZNF630 DDIT4L NOL6 ALKBH6 FAM25G HRNR NLRP4 MYO1E MAGEA1 LEMD1 DSC3 NUF2 TBC1D3I VAMP8 REPS1 GPRIN2 DUSP13B
S100A1 KRTAP10-7 TMPRSS4 COL5A3 ADAMTS10 GPR132 SYNGAP1 GNPDA1 PGAP3 ANO6 DRC11L ORM1 PRR20E CNGA4 POGZ FUCA1 HOXA2 MDGA2 LRIG1 AMH SRRM1 MOB4 KCNG4 NDC1 PANO1
FDX2 TRIP10 GALNT18 BCL11B POC1B-GALNT4 CHGA JRK FBXL15 NKIRAS2 CSTF1 ZKSCAN4 AKAP11 DCSTAMP H2AB2 TAMALIN TUBB METAP1 FAM167A HMGA2 DUSP9 SPDYE8 POU2F3 IFIT2 ZNF513 PRSS51
PRDM4 MYCBP2 KCNN4 ERLN KDELR2 SLC39A11 ITGAE NCBP3 CNOT12 CFAP95 CORO7-PAM16 ADGRB1 AIPL1 NPRL2 XIRP1 FAM20C RAB43 SEMA3B AEBP2 CD209 GIMAP8 STOX1 ZNF627 RNASEH2A S100A7A
DRD3 ZNF212 PPIP5K1 RASGRP4 SPACA5 TMEM272 SLC39A2 SAA2 PNPO IP6K1 LRRC75B SYN3 DEPDC1B P4HA3 PRPF38B LORICRIN ZNF442 MT4 RBM15 ITPA ALS2 ZNHIT6 PRPH2 PLAUR RBM14-RBM4
SLC50A1 ACKR2 HIGD1A CLPTM1 TNNI1 LCNL1 ACKR1 CHI3L1 USP48 SBDS ILRUN IQCF5 RNF212 SPACA3 LGALS9C CARHSP1 ANKRD37 TRPC5 ELOF1 PFKM ATP2B3 BYSL MED20 ARR3 MAGEC2
KCNIP2 MMP24 TCP11 PIK3CB COPS3 HSBP1 MRPL41 PLA2G2E BPHL GDF5 KRT15 IFITM10 CSTB ZNF250 HOOK3 NAPSA PITRM1 ZNF852 CADM1 TAOK3 SNIP1 FLCN MRPS35 PLA2G2A SLC67A1
PLEKHA4 NUTM2F SLK SLC25A6 OGFOD2 MOCOS PDZK1 ZW10 KRTAP10-4 POLR1D ASCC2 SPACA4 NIPSNAP1 BICD2 CNOT6L ORM2 OR4F17 TUBGCP6 LMNB2 RORA NIT1 PFDN2 TSTD1 SCNN1A PLA2G7
TNNI3 SLAMF8 NT5C1B-RDH14 ING4 MINDY4 EDA2R CCDC39 GLMN SRP54 WIPI1 CAPN6 SPG21 BPIFA3 RPL36 MNMIP1 CHRNB1 HMGCL CDK5R2 GPR108 AURKA MYDGF CDC23 SLFN11 FAM32A ATG12
TMEM45A PDIA3 LY6E UNC93B1 EEF1AKMT4-ECE2 UBE2B CDKL3 CA4 CENPH PTPRT SPA17 CFAP69 OR1I1 LRRC8E NCMAP TEX11 PSMD12 ARHGEF7 LAS1L CACNA1S TOR3A ATP2B4 TMEM74 H2AC4 SAP18
THOC1 CHMP4B UQCC6 ZNF77 TSHR CENPC FMOD SNW1 HSD17B4 YIPF7 DCAF1 NCALD CLCF1 SEMG1 PTGES2 STAMBPL1 KBTBD12 B3GLCT PRR14 FN3KRP FLAD1 ZMYM3 MS4A4E ITM2C ZIK1
IER2 STX10 DRC9 IFI30 CDH9 MRPS34 CDH17 FREM1 AQP11 TUFM MAF1 TMEM101 ZNF146 SEPHS2 TMEM14C METTL16 CERS4 FOLR2 SPPL3 SCGB1D2 THOC6 ID4 SYT5 PECAM1 SERPIND1
CLIC1 ZNF202 CFAP45 SH3TC2 CT45A7 ZNF132 DPCD NDEL1 SMIM1 NLRP2B RNASEL UHRF1 ARRDC5 UXT ANKRD42-DT PYCR2 PACSIN2 MTMR9 ZNF160 ACIN1 LDHD RTP2 LSM10 CHAF1A PRR22
MED24 GARIN2 PRDX5 RSKR ATRIP CTRB2 CCL27 RNF151 CCDC15 PER3 CT47C1 TFG L2HGDH DMAC2L MACROH2A2 HSPA13 AVPI1 MAGI1 APH1B MED16 TBC1D3B TBC1D3 CCDC9B DBT RPS6KA2
GH2 SOCS4 ZNF671 REG3G CEP95 FRA10AC1 TERB1 LDB2 ZC3H11B SMLR1 F12 PDPK1 CUTA LPAR5 TCF23 ACSM2B EFNB1 SLC25A2 CTAG1B ACD SLC25A26 PA2G4 KRT71 ANKRD29 RALB
XPNPEP3 RGS16 ZNF385A EHD1 BASP1 FXYD6-FXYD2 SULT1A2 SHISA5 CKAP2 HSD17B3 MAP4K4 MICU1 AIM2 TAF7L TBCK ANKRD36C HEBP2 HOXA9 PM20D1 CACYBP DCAF17 SUSD5 MRLN MYBBP1A HERC6
ITGB7 CNKSR2 ANXA8L1 ZNF823 ZSCAN22 TLR9 IAPP ANKLE1 ZWILCH MUC6 SKAP2 ETF1 ZNF557 MBD3L3 LILRA2 TMSB10 MT1G TRA2A ENDOV PCLAF FBXW12 RBM15B CST3 DPY19L3 GFOD2
PPM1M AEBP1 PGRMC2 PRR23D2 DDX18 PEPD ADRA2A CCKAR KRTAP5-2 AQP4 PITX2 DNASE1L3 PMAIP1 GMNN ATP5PD IL7R AK3 MIOX PRSS53 DHX33 ADAM8 EIF4B LINC02268 TARBP2 XKRX
FAM162A NPY4R2 ZBTB17 TMEM175 PER1 CNTD1 TGFBRAP1 OR6B3 CLEC18B ZBTB5 FZR1 PPP6R3 PVALB TMEM39B DCUN1D5 OR8B12 AQP7 CXCL1 APBB2 GSDMB CLEC6A SPANXA2 PPP3CA IL4R SLC4A5
TAGLN3 RBMY1D CRLF1 BET1 RAPGEF5 ZIM2 PEG3 CDV3 SERINC4 ARHGAP18 ISCA1 THOC2 EGFLAM SPATA22 ACOX2 KIF16B GPR62 PHB2 NEFH ALDH1A2 CRH SERF2 KLF10 MOGAT1 USP15
IRF3 FBLL1 SNX4 SORBS1 EPHX4 CCDC88B MASTL OR52H1 LY6G6F TMEM275 CYSRT1 SHOC1 DSPP LDHA ANAPC10 DHX34 ADAD1 PPP1R3F RAPGEF4 DLK1 FST GNL3 VPS33B MAX EBI3
INO80C APPL2 SMARCA1 LGALS7B MPPED2 LCN10 MSRB1 CIP2A TBPL1 DEFB115 SLC35G3 GPR19 APBA3 PYGO2 TBC1D5 ADAP2 TEFM TMEM129 VCPIP1 TNFRSF1A ARHGAP40 FAM47A KLHL26 GALR2 ZNF575
FAM110A TOMM22 DAZAP2 UNC5CL PAGE3 ALG10B SCTR ZNF208 ETV3L GAL3ST3 FLT3LG FBXO46 WASL ZNF197 HEPACAM OR2I1 SAMD1 KLK12 WDR46 RASSF6 CTDNEP1 EFS ITPR2 HUS1B RPS6KA4
ZSWIM9 NEUROD2 FEM1B KRTAP5-7 IQGAP3 ARHGAP9 OR8D4 ADGRG5 COPS7B CARS1 ARL17B HAUS5 SEC11C SMIM15 CNGA1 HLA-DQB2 LAMP1 TNFRSF8 MCF2 CRTC2 MCRIP1 PSMD10 ATG4A KIF5A OR5M1
TXNDC9 SUPT5H RPS16 RAB5C RC3H2 WDR3 TOMM40L KATNAL1 DECR1 DEFB116 CLDN9 PHYHIP PPP1R9B DCBLD1 ZNF112 DVL2 MAP2K2 FBXO42 SZRD1 CD300C WFS1 GRAPL DEK PPFIBP1 USP17L2
USP17L8 AP3M2 IL27RA GRID2IP PRAMEF26 COQ9 CIAPIN1 TFCP2 DCUN1D3 ERI2 PEDS1 TNFSF14 PTEN AP3S1 PCDHA4 SUN3 SLC25A28 IER3IP1 EPX GALNTL6 H2AC19 TRPM1 GBE1 SNURF GPER1
COX15 SLC9C1 CYP1A2 SIAH1 LRRC59 USP51 MMAB MFSD12 CD164L2 ZNF718 SHFL TMEM265 ANKRD30BL RPL17-C18orf32 PISD CCDC51 CHMP5 CDY2A PGAM4 SLAIN2 TMPRSS11D OR8G1 ADNP2 ATP5MC3 NR3C1
YIPF3 RELL1 ADO TRAPPC3L POP7 ALPG TAL1 KCNQ5 RAB2B CCRL2 PCIF1 DEUP1 CFTR FSTL5 PAFAH1B3 ZKSCAN2 RCAN1 XAGE3 NLRP1 CD79A DDX56 MGRN1 GSTA1 GSTA2 CYP3A4
C8B ZC3HAV1 RSL24D1 DHX30 RPRD2 PTPRA KIF25 CFAP92 GUF1 TMEM87B CDC50A FUT7 SPTLC1 INO80 LOC107987479 DLL3 RBM8A DUOXA1 EPHB3 STARD13 SGK3 COL14A1 MT2A ZBTB22 IFNL1
ILF3 COPZ2 P2RY8 SELENOF SH2B1 SLCO5A1 CAPN8 MAGI3 SYPL1 ZNF345 KIN ATP5F1C LIPE FKBP10 P3H4 NFATC3 CASP8AP2 DOCK11 ARMC10 ZHX3 FAM174C FADS6 CSPG5 LMLN ZNF333
ADGRE3 PLEKHA7 B3GNT5 CEP55 TCL1A BUB1B SLC23A1 NDUFA6 AQR GFM2 HNRNPD BTBD17 ASMT TAFAZZIN TMEM161A ATAD1 PNPLA1 CIMIP1 EHD3 CAPN14 SLC2A5 PPIAL4E APCS LOC390937 GPX3
RAB3IL1 WDR74 ETHE1 PYGM SCGB1D1 CYB5R5 CRK NNMT GASK1B TNFSF15 RAB1A TMA7 DPPA4 DIAPH2 SUSD6 STEAP3 PRMT6 SSBP3 EPCIP S100PBP ABCB11 LILRA1 IL9 SH2D5 CPA6
RTN4 OR4C15 CNTFR MOGAT3 GPSM3 GPR3 PLSCR3 TAS2R41 NUDT12 TP53RK PIM3 OR52I1 UBA5 GABRR2 SPDYE6 SLC9C2 CCER1 RBM23 SERPINA7 SDK1 SLC27A5 JAML PDE4C KRTAP20-4 GMPR
EDDM3A OR52W1 PNISR MIA3 SMAD3 FLII ZNF324B F2RL2 POLG2 IQCF1 ZNF70 GLT1D1 SWI5 ARHGAP8 CAPSL CUTC CSF2 IDH3B DCAF10 ACVR2B NDFIP2 NFKBID TBC1D3L NDUFB8 AFF3
TMX3 CCDC102B SLC39A5 ANKRD18A ANKRD30A CCL7 ZIC3 PCDH1 HSPE1 PAGE1 PRUNE2 GDF3 CD1E PARP6 FAM241B NT5DC1 ZIM3 TCN1 KIF5C RGPD2 ANKRD44 CCIN NTS DHX58 SRMS
PSMA3 PSMD3 IGF2 LOC107985101 PPIAP39 ARL4A NUP188 DOLK KRR1 NT5DC2 GPX7 GPR119 PTOV1 H3C13 FAF1 STMN2 F8 KMT2E CPA4 EIF1 ZMAT5 LRPPRC GRIPAP1 TMEM255A CEP19
CSNK2A2 GLIPR1 SV2A PARP11 LRRC37A3 PPP2R1A GPNMB ZNF875 SYBU ARMCX6 RYBP NOP2 OR2T5 DPH2 NUP54 GGCX GPR156 SMIM18 WDR49 HEPN1 GSTO2 LRRC46 TCF25 FOXE1 AMZ2
MIPEP ETV5 CRLF2 TRIM36 KLHL28 CYB5D1 MAMDC2 DNAAF19 H3-3A SLC6A13 OTUD6A APLP2 TDG MNT CSHL1 CSH2 CSH1 RAP1B NLRP11 CELA2B CYP26B1 PABIR3 SIN3B PLA2G4F ARF1
PRAMEF8 ST13 ZNF222 MMACHC PRAMEF11 PRAMEF6 PRAMEF4 OTULIN-DT TMPRSS7 HACL2 TEX44 RCVRN TOX4 N4BP2L2 HLA-G SPOP GIMAP6 WNT10B PCM1 DIPK1C NLRP5 TRIM10 MARCHF9 MED22 EIF4EBP1
ZNF260 STIM1 KIRREL2 INO80D R3HDM1 S100P CANX SCN4A TBC1D15 SLC35G6 R3HDM2 CCL4 TTLL10 SMC4 INTS2 ANKRD36B ABCC6 TSKU PTGES3 MALL GOLGA6L10 IHO1 OLFM1 BTBD16 CARD16
AZIN2 WASL-DT PLPPR5 NAT9 SLC38A12 PLB1 HAL RAPGEF3 B3GNT8 OR8H1 SCARA3 TOMM5 KIF1B PLPPR3 URB2 SULT1A1 CEP20 ZNF566 NCBP2L LRP5 ZNF205 POTEB3 CCL4L2 OAT HNRNPC
VPS51 CATSPERH LELP1 ZNF98 AQP3 TMEM184B USP17L1 USP17L4 PFKFB4 KLC4 ZNF256 DEFB103B RASL12 KBTBD13 AIRE BIN2 MAGOHB CLDN14 DPPA5 NUPR1 SLC6A18 EYA4 PXDN ZNF780B SELENOV
CARNS1 INSL3 ADIRF FNDC11 B3GNT9 IBSP CYBA TNNT2 RTL4 C1GALT1C1 CKAP5 TMEM204 SPINDOC ABHD8 STING1 ABCA1 PBX4 CNPPD1 TUBA1B MSL3 RBM33 IL22RA1 ACADVL LRRN2 PROX1
MAP3K12 LAP3 MOSMO CSRNP2 FOXP1 CDYL MRPL13 CTF1 SLC44A4 ELL HHIPL2 PLEC JUN LRIT1 ERICH5 PTPN12 TRAPPC1 CNTROB KNDC1 COA7 GMIP STOML1 PML TUBGCP3 PEMT
OR4A15 LIMK1 PPP6C CATIP CEACAM20 MEA1 EMP1 ZDHHC9 FAM161A CIMIP4 SEC14L6 OIP5 GIPC1 ABLIM1 GFAP PHF13 FBL PPP1R3E LRRFIP2 SMIM31 ZNF280A NAPEPLD NLRP13 SPRED3 GGN
AKT1 TARS3 ABHD11 PWWP3A TEX51 ADSS2 ISOC2 DLAT PDE1B FSTL3 RIPOR3 PMS1 ORMDL1 ORAI2 RAP2B PJA1 BUB1B-PAK6 SPMIP1 AZGP1 CLCA4 MBD6 PCTP LCE1F TP53 TRIP4
RHOD CRIP2 RAB42 HSD3B2 BTBD3 UBL3 ZNF648 RXFP4 TBC1D32 TERF2 FAT2 EBPL HERPUD2 OR2A2 PLA2G12A STK36 RNF25 AGBL4 BTN2A2 SLC6A4 COL9A3 DCANP1 ZNF669 IFRD2 ICE2
MRPL14 SAMD4A TIFA EME1 TMEM108 IQCF2 TBC1D28 WDR97 MOB2 GAK SNRPB LRRC53 GPBAR1 STK26 IFT27 ZNF441 ANGPT4 EMC7 PGBD4 CIRBP GIMAP7 DENND1B ZNF180 GPR176 TUBGCP4
HMMR ALG3 EEF1AKMT4 HOXC10 ITGAD ARSJ MST1R SH3BGRL2 RNF216 HSH2D ARMCX2 GH1 AFAP1 OXLD1 CCDC137 MSH6 SPART ALPK3 EPS8L3 PXDNL GLDC KLRG1 ZNF891 IKBKE MRTFA
CCDC186 MPHOSPH8 RFC2 WFDC1 SFXN1 SH2D2A CRKL COLEC12 ERCC1 MPV17L CIART MBD4 VKORC1 NPIPB7 CD58 MYOZ3 OR4X2 ASB14 MED15 MYLK CRYAB TNXB COA3 ENTPD8 ZNF83
GMEB2 THPO USP1 TMED8 TTC9 EFR3A MAP7D2 FSD1L RTL3 S100A9 TBX10 CAPRIN1 VPS35 ORC6 DLEU7 TP53BP1 ZNF350 BLVRB NFE2L3 CNBD1 NDRG1 IBA57 HHIP ADRA1B SQLE
PLK3 SPTBN4 STK16 GLB1L ATXN7 LY6G6F-LY6G6D NCBP2 GAPDH HYCC2 S100Z TTC39A METTL22 SNAP29 TRMT44 GRID2 XRCC4 GXYLT1 CA10 SH3BP1 PKLR FAM90A26 PCED1B ELL3 BEX2 VXN
H2BC12 KIF18A METTL15 SLC12A3 THRA KRTCAP2 TRIM46 UGT2A1 TNS2 NUP98 PGAP2 MSN HSD3B1 ZFP37 TMEM233 BAIAP2 SLC10A1 UBXN6 RP1L1 KRT4 RAMP1 HSPA1A PFDN6 RAD21L1 GSTA5
ALDH3B1 FZD7 RLF ZNF850 TBC1D3G DUT-AS1 OR5W2 PSMB11 PLD2 NEURL1B ZNF45 ZRANB3 RALGAPB MED28 ABI3 BPIFB2 TPBG NXT1 XAB2 PRAF2 TSG101 NDNF AK1 CENPX PINX1
SCARA5 CMPK2 IL3 SLC35F5 TMEM167A KIF12 GALP TMPRSS3 RANBP1 OR5BS1 ABHD17B AK8 ARHGEF2 CCDC82 JRKL ACSBG2 IL3RA CWC22 HSPA4 SCN3B ATXN3 LMX1B CPNE2 VIL1 PRKCE
MYLK4 DYNC2I2 APLNR JAM2 RIPK3 CORO2B MPC1 CLK4 CRYGS LIG4 MRPL4 PRKCA RRAD ETFRF1 RSU1 ACSM5 ZNF705D RPL7A ZBTB6 PATE4 PTPRU CRHR2 ARPP19 CNOT3 KYAT1
PLVAP NARS2 VAMP5 SPRYD3 RAMP3 PLGLB1 CCDC28B ZFYVE26 MBLAC1 CD200R1 PCDHB16 SIGLECL1 RIMS3 DZIP3 CYTH3 PPM1N ZNF597 UBL7 TRMT2A ARL6IP5 GNAT1 ZNF570 CCDC158 SLC25A15 SULT2A1
PALM3 USP17L21 USP17L19 USP17L17 USP17L12 USP17L18 YTHDC1 KATNAL2 KCNH8 CCR9 ITCH NPIPB6 DHRS13 PTCHD1 EPHA7 SNX8 CC2D1B ENO1 RARRES2 SPMIP8 CES3 SCIMP INHBC KPNA5 METTL4
NDC80 TRIM54 PRSS58 LRRC14B KPNA6 FAHD2A UBE2F CNDP2 RRAS2 BCL2L14 CNGB1 CLCN4 NQO1 PARG MYOCOS IL31RA ANKS1B GP5 TMEM244 IQCF3 MRPS23 MAPK1 CRYGN PKN1 GREP1
APOA5 CNRIP1 TSPAN6 UCMA STYK1 RILPL2 WFDC2 OR2AJ1 BSND TRNT1 IL5RA MRGPRX4 SLC28A1 ARHGEF19 ABCC2 RIPK2 CTAGE8 ERVV-2 GRHL2 VMO1 TSPAN1 OPCML CEP85L ETV3 TCF21
GNG14 ENKD1 LRRC71 COL16A1 THY1 DAPK2 SP8 A3GALT2 CLDND1 FYB2 RHEBL1 ZNF804A LRRC52 MSLN VPS37A DIO2 SPATA46 OR51G2 TMEM63A DTX1 ZNF195 DAXX CCT3 AP1S1 NDUFB7
ENDOD1 RRAS CIB3 TXN2 GUCA1B EVA1C ZBTB35 CRPPA TMEM132E EMG1 MED21 WAC BCAS2 ERP44 FGFBP1 LGALS4 DCAF8L1 PSORS1C1 CNOT7 TEKT1 SMIM22 SEPTIN12 SMOC1 DRICH1 RRM2B
KLHL22 PAPOLB ERVV-1 GAPDHS TIMM10B ARFIP2 SMIM39 EFEMP2 ITGAX TSPAN32 HS3ST1 FGA ENTREP3 HSFX4 ULK3 YWHAG MYZAP CTSK SAXO1 OR7C2 BCAS1 PTGIR PLPP7 ZNF727 ZNF768
GDPGP1 VPS11 DPH6 RGS7BP UBE2V1 PRSS2 PLA1A TOB2 CD160 OR4F3 TMBIM1 TTC34 LAYN CIDEC FRMPD3 ALDH4A1 RRS1 CCDC14 OR2V1 ABCD2 HEBP1 CBX1 ABCF2 H2BC6 SYCP2
NPIPA8 ARFGEF2 ARHGAP36 PIK3CA INPP5K NOTCH2NLB CLASP1 PDCD1LG2 DCP1B NRXN2 ABCA13 RAB3B EGFL7 ALDH3A2 TMEM59L SHD SMIM19 KRT18 ACTN1 IGFBP6 SPIN2A GTF2E2 SRPK3 NOTCH4 PIK3C2A
NUCB2 EXOSC9 MAP4 ALDH1A1 ITGA5 GPR88 MTNAP1 LYAR ZBTB49 GGTLC3 PLXDC1 POLR1H PSG8 ATP12A UTY AMER2 SPOUT1 ATF3 WFDC8 CCNC TCF7L2 DYRK4 AKNA EDC3 LEAP2
OR2Z1 CHRM1 DEFB124 IQCN RAPH1 STMN1 PON3 SMAD9 CALML3 DUS1L SREK1 MBD5 SLAMF1 BRD1 NXT2 DRC11 PRR16 ADGRF5 SNTB1 POLD4 BCL9 ACTN3 ZDHHC24 LRRN3 DNER
POLR3H LILRB4 LPA VSIG2 SFSWAP FAM89A ZNG1B ZNF354A OR2AE1 BLOC1S5 PRAMEF5 XPO7 ERCC8 CD80 MED6 CLEC12A SFI1 GNB1 GIGYF2 CYP2C18 ABHD10 MICAL2 LRRFIP1 ATPAF2 ENO3
TGDS SPTSSA RNF167 KCNG2 FHOD1 PHF5A HOXB3 HOXB6 TRIM63 DDC MACIR VANGL2 LRRC30 ACSL4 TMEM184C CLPS DIAPH3 HEPHL1 BROX PANX3 VBP1 MSR1 SPRR3 TOMM34 PRAMEF33
CNTNAP4 RNF135 RCBTB1 KHDC4 COA1 RRM1 AMBRA1 ZNF692 PLEKHA6 FKBP5 CALHM6 ZP4 USP17L3 TPD52L1 GMCL2 ARID4A ARMH4 FGD6 BCLAF1 RHOXF2 ZNF608 MEAK7 PCDHGA11 ZNF382 OR14A16
EXOC7 SPMAP1 SH3PXD2B PNPLA6 ARHGEF6 FAM149B1 CYP4B1 ALG1 WDR77 WBP2NL POT1 NFASC OTULINL FTL ARFGAP2 HLA-DOB ASDURF MB CLPP NLRP9 GRB7 CD300E FPR1 ARHGEF39 NUDT6
ZMPSTE24 AFG2A OR4D9 TMT1B PRAMEF20 RASGEF1C UNC13B NODAL NLRP3 VN1R4 OTUD3 PABIR1 COL6A5 GPRC5A FBXO21 CDC7 LHX3 DAPP1 CKB FMO1 GINS3 PCDHGC5 CDC20B TEKT3 CNTN3
ZNF714 KLK14 FAM171A2 DAZAP1 ZNF34 SPPL2A SPATS2L ZNF790 KIF1A PAM16 SLC12A5 POLR2C PUM3 NME7 BLZF1 SLC16A5 ARHGAP21 TEX50 FCRLB LOXL1 SLC39A3 ATP13A3 CIBAR1 HSD11B1 DDX6
MAGEC1 CCDC125 SPACA9 XPR1 IFITM2 TGM6 ZNF263 RLIM POLA2 CAV2 RPL30 PRAMEF15 ANKZF1 ATG9A FYTTD1 RBMXL1 KYAT3 MMP12 TRIO RING1 DTWD2 QRICH2 SPHKAP ZYG11A PSMC6
CLDN7 RGPD6 HOGA1 LIMS1 GRIA1 AKR1A1 TXNIP SYNPO2L RCC2 PCDHGA3 CCZ1B ACAA1 TFAP2E UBXN1 DENND6A SH2B2 SNX19 BEST4 EVPLL ZNF181 GID8 HMGCS1 GRK3 UBE2T NSA2
COQ10B MTRF1 TINAGL1 ST6GALNAC2 FAM184B ASGR2 DGKK UQCC1 SEC13 PTGES RRP8 OR51L1 ILK ZBTB8B ITPRIPL2 PROM1 RPLP0 ZNF329 ANAPC11 DBX1 USP44 ORC5 PCDHB11 LRRC17 CGN
DGUOK CCDC152 PDE7B TAF1B PRR23E HAPSTR1 AP1M2 GANC DDX25 PUS3 ZBTB26 MRO RUSC2 HOXC5 DLG1 GTF3C1 TM7SF2 OR8D1 TMEM139 MAGED4 LIAS RPL9 ZNF284 ACAD10 C6orf89
DTWD1 NRN1L IFT74 YTHDC2 MANF STON1-GTF2A1L MSMB GRIA4 OR5A2 TMEM86B FCN2 SYCP1 EEF1G RPL13A SRSF4 IL17RE TOMM20 IL18 SYT12 SP4 SETMAR RASAL2 MED30 RNASE9 SEC62
PLEKHM3 SSR3 SLC22A2 ZNF582 TMEM41B USPL1 GAB4 SPX SURF4 HNRNPCL1 HNRNPCL3 RARB TDRKH USP40 FBXO38 MYOZ2 LRRC37B GALR3 CHRNE KAT7 INTS10 ZAR1L LGALS9 CCL18 SARAF
PLSCR4 OBP2A RAD18 MYO10 SEMA4F CEP350 NTAN1 PEX13 MPRIP GOLGA8R GOLGA8O GOLGA8K PRSS48 RHEX HMG20A SLC37A4 VASH2 SAMD3 TMEM200A SEMG2 NKAIN3 CXCR1 KRTDAP DIPK2B RTRAF
F9 CNOT8 CEP112 RNF138 SCAND3 RNF103 SHPRH XPC CCT8L2 RNF207 HOXC12 RPL22L1 MYEOV OR5B3 PGAP1 USP12 ZC3H13 GADD45B SMIM46 SPSB1 FBXO7 RND1 PLIN3 RNF19A SINHCAF
MANBA YWHAE TFE3 ELOVL1 PCDHA6 OR5I1 ZNF573 PARS2 DIDO1 NUP155 DEF8 ELP4 IMMP1L TIMM13 NCOA3 ATP2C2 DKK2 TCIRG1 MINDY2 ERVMER34-1 UBQLN4 KATNB1 GRAMD1C KAT6B CAPN3
FAT1 CHMP2A MED12 MYORG MRS2 CKMT1A CKMT1B ZNF474 ZNF475 TRIM49D2 SYNC GOLGA7 ROPN1B BTBD10 ZNF331 HSPBP1 BSPRY PTPN1 RPS6 NLE1 SERPINA10 TRPC7 ATP4A KLHL12 NXF2
DPYS ABCC3 NBPF11 ATP6V1C2 SOX15 H2BK1 SNX3 TET2 CLDN34 MEDAG ZNF322 NAXE TMEM52B CCDC81 CEP162 TREML1 REM1 FMR1 TRMT2B CIC ZNF121 SPC24 TBC1D13 TSR3 GNPTG
ERGIC1 SRCIN1 PFN2 CSRNP1 MSH5 SLC51A ZDHHC19 PLA2G1B ARL2BP VCP KCNE4 SNPH PCYT1A ZNF526 DCAKD SLC25A22 KCNJ14 SLC28A3 LARS2 PRRT1B CDK5RAP1 S100A12 N4BP1 RAB7B COLEC10
ZNF273 FRMPD2 RAB5B OR8A1 AFF2 MS4A2 PIGN RELCH CS UBP1 THAP11 CDKN3 GPC3 EPSTI1 RWDD2A RFX5 ASIC4 SHISAL2B DDX20 EIF3CL CD3D RUNDC3B HBE1 OR51B5 HBG2
SLC10A4 LAMC2 ZNF275 SSH1 APPBP2 ACKR5 ADRB1 SPAG11A RBM27 TAS2R4 ZNF567 BEND2 S1PR3 LRIF1 TNRC6C SELENOW EXT1 LDLR CATSPER2 TROAP FSCN3 MRPS16 CATSPERZ CDC5L TNP2
HSPA2 TESK2 ATP8A1 AKT1S1 HSPA14 MSANTD7 LPP ETV6 DPEP3 DHX9 TRIM72 KDF1 LMBR1 ADGRL2 CBX3 POLR3F DZANK1 PKIB SERINC1 CDRT4 UCN3 PATJ FEZF2 ZDHHC1 SCLY
TCAF1 HIC1 DARS2 PAGE5 MITF UNC5B DAB2 INPP1 MROH2A RNF31 TNFSF13B ATXN7L3B RAB33B OR51Q1 IFITM3 PTPN18 PLG CCDC169-SOHLH2 GLIS1 PIF1 TRPV5 MAN2B1 TMEM198 WDR83 GGA2
ARSI GFRA3 MICAL1 PRH2 PTGDS STK11 WDR75 KCNE1 DAGLB POLK KCNH2 OR13A1 ETS2 TBX18 WNT1 ERMARD DYNLT2 CCNB1IP1 IL31 EHMT2 SPOCK3 FKBP3 PRAMEF2 S100A4 S100A3
MRPL20 TAF5L RHBDF1 PLCH2 CTSL MVP RPS29 TUBG2 LRR1 SLC6A20 HJURP SLC35G5 RYR1 SYT10 MIEN1 RNF145 CHRNB3 SPDYE11 IFT22 SPDYE17 SPAG4 SPDYE12 MLLT11 PRKACB HYPK
GPAA1 ELF5 SLC34A3 APOA1 TRAF1 TIMP1 MKNK1 MOB3C SLC25A16 TRIM3 CWC25 OPALIN SKA2 PRR11 INVS ARMCX3 KRT78 RAPGEFL1 CDC42BPA CDCP1 OR1L1 BTLA TMEM98 ZNF687 POLI
NPY NPFFR1 PXMP4 CYP4A22 GATA1 FANCD2OS FBXO22 MIER2 RIIAD1 PHYHD1 UBL4B JMJD7 JMJD7-PLA2G4B PTPN22 MAP1LC3B2 NDST2 GOLM1 CD55 TTC24 S1PR5 TMTC4 TARS2 CATSPERT HMGB3 LHX1
COL6A3 DQX1 POLR2I PRSS36 IFIT5 SERINC2 ABCC9 ARHGAP6 CCR7 CDK2AP1 GLUL FARSB SUSD1 HS2ST1 EEPD1 BANP KRT6B KRT6C TMX4 SSUH2 RAD51C EPS8 SRFBP1 GPR146 ZBTB42
MRAP BLID NEK3 EIF3G RHPN2 PCDHA10 PRKCG CACNG4 ARHGAP28 ZNF142 ZNF44 PPP1R1B DMTF1 KHDC1L RAB6C PIGU ZNF385D HARBI1 SLC25A40 STK24 NPR2 MTCH1 CALHM1 RNF17 GLYAT
NCF2 ADGRF4 MROH5 DHODH ZNF787 TMEM63C RSL1D1 CNKSR3 EPG5 NANOS3 SLC11A1 CLEC4G WNT5A CBLIF CCDC28A OVGP1 ATP6V1B1 NSMCE2 WASHC5 SLC2A11 APLN MON1B ESS2 TEX13C DOK3
PYCR3 TRPM3 RAB27A PIGBOS1 OR6S1 GPR148 KMT2C WDR33 STK33 IL10 PMM1 CPZ ELAVL4 IP6K3 WFDC5 SNRPD2 SPEF1 CLMP PKHD1 BRICD5 SLC16A12 LGR6 ZNF384 TPRG1 PON1
